GO term: X chromosome
Species: Rattus norvegicus
Database: Gene Ontology annotations
Description: The sex chromosome present in both sexes of species in which the male is the heterogametic sex. Two copies of the X chromosome are present in each somatic cell of females and one copy is present in males.
Identifier: GO:0000805
Parent terms: is a sex chromosome
Child terms with annotated genes: Barr body (4)
Aspect: cellular component
Evidence codes: IEA electronic annotation; ISO sequence orthology

Genes annotated directly (4):
- Cdk2 (cyclin dependent kinase 2): located in, ISO
- Pcgf3 (polycomb group ring finger 3): located in, ISO
- Sin3b (SIN3 transcription regulator family member B): located in, ISO
- Pcgf5 (polycomb group ring finger 5): colocalizes with, IEA | located in, ISO

Further genes annotated to more specific terms (4):
Macroh2a1, Macroh2a2, Smchd1, Lrif1
